homologous recombination
Candida tropicalis MYA-3404, Gene Ontology annotations

A DNA recombination process that results in the exchange of an equal amount of genetic material between highly homologous DNA molecules.

Identifier: GO:0035825
Synonyms: interchromosomal DNA recombination; interstrand DNA recombination
Parent terms: is a DNA recombination
Child terms with annotated genes: reciprocal homologous recombination (1)
Aspect: biological process
Evidence codes: IEA electronic annotation

Genes annotated directly (2):
- SPO11 (Spo11p): acts upstream of or within, IEA
- CTRG_04689 (uncharacterized protein): acts upstream of or within, IEA

Further genes annotated to more specific terms (1):
DLH1
